Organism: Caenorhabditis elegans
Source: WormCat

Genes (35):
- sra-1 (Serpentine receptor class alpha-1)
- sra-10 (Serpentine receptor class alpha-10)
- sra-11 (Serpentine receptor class alpha-11)
- sra-12 (Serpentine receptor class alpha-12)
- sra-13 (Serpentine receptor class alpha-13)
- sra-14 (G protein-coupled receptor)
- sra-17 (Serpentine receptor class alpha-17)
- sra-18 (Serpentine receptor class alpha-18)
- sra-2 (Serpentine receptor class alpha-2)
- sra-20 (Serpentine receptor class alpha-20)
- sra-21 (Serpentine receptor class alpha-21)
- sra-22 (Serpentine receptor class alpha-22)
- sra-23 (Serpentine receptor class alpha-23)
- sra-24 (Serpentine receptor class alpha-24)
- sra-25 (Serpentine receptor class alpha-25)
- sra-26 (Serpentine Receptor, class A (alpha))
- sra-27 (Serpentine receptor class alpha-27)
- sra-28 (Serpentine receptor class alpha-28)
- sra-29 (Serpentine receptor class alpha-29)
- sra-3 (Serpentine receptor class alpha-3)
- sra-30 (G-protein coupled receptors family 1 profile domain-containing protein)
- sra-31 (Serpentine receptor class alpha-31)
- sra-32 (Serpentine receptor class alpha-32)
- sra-33 (Serpentine receptor class alpha-33)
- sra-34 (Serpentine receptor class alpha-34)
- sra-35 (Serpentine Receptor, class T)
- sra-36 (G_PROTEIN_RECEP_F1_2 domain-containing protein)
- sra-37 (G_PROTEIN_RECEP_F1_2 domain-containing protein)
- sra-38 (Serpentine Receptor, class A (alpha))
- sra-39 (Serpentine receptor class alpha-39)
- sra-4 (Serpentine receptor class alpha-4)
- sra-6 (Serpentine receptor class alpha-6)
- sra-7 (Serpentine receptor class alpha-7)
- sra-8 (Serpentine receptor class alpha-8)
- sra-9 (Serpentine receptor class alpha-9)

Category: Transmembrane protein: seven transmembrane receptor: sra
